Organism: Mus musculus
Source: UniBind robust binding sites (part 9 of 9)
Method: ChIP-seq peaks with a well-placed motif match, within 1000 bases of a transcription start site; from most of the collection's experiments

Genes with a site, most supported first, continued:
Cfap58, Sorcs1, AA387883, Gm10197, Rbm20, Mir5623, Vax1, ENSMUSG00000110210, Emx2, ENSMUSG00000117790, Mplkipl1, Gm4242, ENSMUSG00000117782, Gm13185, Gm2639, Gm23691, Gm13199, ENSMUSG00000085716, Gm13391, Celf2, Gm28641, Itih5, Gm36932, Gm37520, Gm13291,
8030442B05Rik, ENSMUSG00000102329, ENSMUSG00000080801, Gm37565, St8sia6, Slc39a12, Gm13266, ENSMUSG00000075525, Malrd1, Nebl, Ptf1a, Ptf1aos, ENSMUSG00000098575, Gpr158, Gm13340, Cacna1b, Mrpl41, Gm53031, Nrarp, Gm22572, Stpg3, ENSMUSG00000118473, Lcn8, Bmyc, Gm13538,
Kcnt1, Ccdc187, Gm13563, Gm20532, Mir126a, Mir126b, Pierce1, Cel, Gm13385, ENSMUSG00000089597, Prrt1b, Mir219a-2, Mir219b, ENSMUSG00000088348, ENSMUSG00000098794, Gm14471, ENSMUSG00000075416, ENSMUSG00000085491, Exosc2, Qrfp, Lamc3, Aif1l, Bbln, Naif1, ENSMUSG00000086939,
Lmx1b, ENSMUSG00000052951, ENSMUSG00000085463, ENSMUSG00000086904, ENSMUSG00000084908, ENSMUSG00000085599, AI182371, Glt6d2, ENSMUSG00000106994, Or1q1, Gm27197, Gm25081, ENSMUSG00000083722, Mir181a-2, ENSMUSG00000083401, Lrp1b, ENSMUSG00000098320, Gm13479, ENSMUSG00000082114, Gm25215, Lypd6, Gm13484, Gm13499, Gm13495, Gm14035,
Galnt13, Gm13535, Gm13546, Ccdc148, Gm13551, Gm13574, Rpl10a-ps4, Ly75, ENSMUSG00000077464, ENSMUSG00000088340, Tbr1, ENSMUSG00000087518, Gm13576, Grb14, Scn1a, ENSMUSG00000085386, Scn7a, ENSMUSG00000081973, Gm49462, ENSMUSG00000116244, ENSMUSG00000082836, Klhl41, Sp5, Gm13632, Cybrd1,
ENSMUSG00000064263, ENSMUSG00000084794, Hoxd13, Hoxd12, Hoxd10, Mir10b, Gm28230, Hoxd4, Hoxd1, ENSMUSG00000086576, Plekha3, Gm13726, Gm22606, ENSMUSG00000082494, ENSMUSG00000083284, Dusp19, Ypel4, ENSMUSG00000097187, ENSMUSG00000081057, Or8u10, Or8aa1-ps1, Or12e8, Or9m1b, Or4c119, Or4b1,
Agbl2, Spi1, Gm9821, Gm10804, ENSMUSG00000083009, Mir129-2, Mir129b, ENSMUSG00000081757, Gm20693, Pamr1, ENSMUSG00000070794, ENSMUSG00000076234, Gm13875, ENSMUSG00000082845, Gm10799, ENSMUSG00000098946, ENSMUSG00000099243, Wt1os, ENSMUSG00000093363, ENSMUSG00000105450, Gm22813, Gm23749, Gm13924, Or4f14d, Katnbl1,
Gm13940, Emc7, ENSMUSG00000087106, Grem1, Aqr, ENSMUSG00000103562, Rasgrp1, Gm29232, Pak6, ENSMUSG00000084802, Rhov, ENSMUSG00000081416, Pla2g4e, ENSMUSG00000087555, Gm52968, Gm14978, Ell3, Terb2, Patl2, Gm14086, ENSMUSG00000081219, ENSMUSG00000065851, ENSMUSG00000086416, ENSMUSG00000089480, Astl,
Prom2, Gm14009, Gm29010, Fbln7, Slc20a1, Gm56350, Gm14039, Il1b, Gm24451, Ebf4, 1700020A23Rik, Tmem239, ENSMUSG00000100963, ENSMUSG00000084694, Gfra4, Siglec1, Gm11037, Gm39938, Prnd, ENSMUSG00000083879, ENSMUSG00000082399, Ankef1, Snap25, Sptlc3, Gm14070,
Gm14073, ENSMUSG00000074763, Snord17, Rbbp9, Gm11759, Insm1, Kiz, Pax1dt, Cstdc1, Gm14133, Cst7, Scrt2, Defb20, Defb21, Defb45, Rem1, Mir5622, Efcab8, 1700003F12Rik, ENSMUSG00000084897, ENSMUSG00000080237, ENSMUSG00000085317, ENSMUSG00000081002, Spag4, ENSMUSG00000087323,
Gm14225, ENSMUSG00000074629, Gm14247, Gm24411, Gm14201, ENSMUSG00000081800, Arhgap40, Slc32a1, Gm14204, Gm14205, Mir3474, Ppp1r16b, Emilin3, Ptprt, 9430021M05Rik, Mir7003, Gdap1l1, Kcnk15, Kcns1, Wfdc15b, Matn4, Wfdc16, ENSMUSG00000083740, Wfdc10, Wfdc9,
Zswim1, Zfp663, Slc2a10, Gm28163, Gm11462, Sulf2, Gm14267, ENSMUSG00000093063, ENSMUSG00000083436, ENSMUSG00000092849, Kcng1, ENSMUSG00000086348, Bcas1, Gm14637, Dok5, Fam209, ENSMUSG00000086114, Gm20721, ENSMUSG00000082641, Gm14618, ENSMUSG00000083111, ENSMUSG00000078872, ENSMUSG00000082765, Zfp972, Tcfl5,
Bhlhe23, ENSMUSG00000087550, ENSMUSG00000074507, Nkain4, Gm14341, ENSMUSG00000070461, Ptk6, Zbtb46, Sox18, Rgs19, ENSMUSG00000103881, Gm8826, Gm5841, Myef2l, Slc10a5, Gm38303, Gm5843, Ca1, A930001A20Rik, Sirpd, Sirpb1c, ENSMUSG00000094598, Gm37979, Cpa3, ENSMUSG00000104295,
Ect2, 1700125G22Rik, Gm43344, Gm33051, Egfem1, Gm38362, Actrt3, Lrrc31, Cldn11, Gm37640, Gnb4, Gm37353, Pex5l, Mir1897, Gm42692, Sox2ot, Pou5f1-rs11, Qrfpr, Gm42208, Trpc3, ENSMUSG00000083353, Gm20755, ENSMUSG00000077728, Fat4, Slc25a31,
Pcdh10, 2610316D01Rik, Gm29741, Pcdh18, Gm37843, Gm38357, Gm37646, ENSMUSG00000104166, Gm37261, Gm38000, Gm38252, Gm38034, C130075A20Rik, Gm43805, Gm31026, Trpc4, Gm42607, Gm42608, Nbea, Mir6377, ENSMUSG00000088570, 1700007F19Rik, ENSMUSG00000104586, Erich6, Igsf10,
Gm8276, Gpr149, Gm9701, Mme, Gm16162, ENSMUSG00000103513, Shox2, Gm25919, 4930402C01Rik, Il12a, ENSMUSG00000102677, Gm35584, 1110032F04Rik, Gm17641, Trim59, Arl14, Gm17214, Gm17213, Rpl32-ps1, Sptssb, Gm37193, Tmem144, Gria2, Gucy1b1, Lrat,
Rbm46os, ENSMUSG00000103261, Tigd4, Prss48, Snord73b, Gm23376, Cd1d2, Fcrl2, Fcrl5, Gm25167, Nes, ENSMUSG00000097428, ENSMUSG00000103574, Glmp, ENSMUSG00000096792, Pmf1, Mex3a, Rxfp4, Gm17146, Entrep3, ENSMUSG00000086718, ENSMUSG00000094489, Gm43737, Mtx1, Efna3,
Gm24185, S100a14, Gm23464, Sprr2k, Sprr1a, Lce6a, Gm4202, Gm5541, Celf3, Tuft1, ENSMUSG00000085250, Cgn, Gm26279, Mir7013, Sema6c, Bnipl, Rps10-ps1, Ecm1, ENSMUSG00000106640, Plekho1, Gm43554, H4c14, Gm38227, ENSMUSG00000095701, Gm21960,
ENSMUSG00000095260, Nudt17, Gm42782, Or13l2, Prkab2, ENSMUSG00000085121, Gm18982, Tbx15, Spag17, Mab21l3, Ngf, Gm43060, Gm25009, Gm15986, ENSMUSG00000083630, Gm42700, ENSMUSG00000106453, Gm29572, Wnt2b, Ddx20, Gm43328, Chil5, Chil6, Gm38244, ENSMUSG00000098108,
Kcna10, Kcnc4, Alx3, ENSMUSG00000106426, Gm12502, Gm12524, Amigo1, Gm22942, Sars1, Cfap276, Elapor1, Taf13, Slc25a54, ENSMUSG00000105638, Ntng1, Mir669n, ENSMUSG00000106125, Plppr5, Gm5710, 4930432M17Rik, ENSMUSG00000105597, Gm42776, Gm9361, Gm42994, Ndst3,
ENSMUSG00000096544, Gm9381, Ugt8a, Gm18916, Gm43005, Gm43765, Gm43750, ENSMUSG00000105116, Gm42525, Gm43355, Neurog2, Gm43652, ENSMUSG00000106437, Gm43656, Pitx2, Gm43697, Gm43522, Gm42449, ENSMUSG00000105331, Gm42880, Mir1895, ENSMUSG00000097911, ENSMUSG00000104530, Tacr3, ENSMUSG00000076366,
Gm18546, Bdh2, Slc9b2, Gm42807, 4933401H06Rik, Bank1, Gm43402, ENSMUSG00000105545, ENSMUSG00000106439, Gm25080, 0610031O16Rik, Adh1, Gm16559, Adh6b, Gm43723, Gm19166, Gm24457, Gm2574, Gm38006, Gm24728, Gm42705, Gm43445, Gm43446, ENSMUSG00000104903, Rpl36a-ps2,
Dnai3, Uox, Gm43572, Nexn, Ak5, Gm40182, ENSMUSG00000104908, Gm25757, Slc44a5, Tnni3k, Gm43527, Gm42611, Lrrc7, Gm9423, Sdr16c6, Nsmaf, Gdf6, Ndufaf6, Esrp1, ENSMUSG00000081884, ENSMUSG00000080663, Gm11823, ENSMUSG00000084408, ENSMUSG00000078772, 4930480G23Rik,
ENSMUSG00000086017, Tstd3, ENSMUSG00000107859, Gm11899, ENSMUSG00000046219, Gm11906, Fhl5, Fut9, Gm11916, Gm11933, Mdn1, ENSMUSG00000081592, Gm11943, Platr9, Ifnk, ENSMUSG00000082008, ENSMUSG00000065873, Enho, Rpp25l, Phf24, Gba2, Rgp1, Msmp, Gm12473, ENSMUSG00000083417,
ENSMUSG00000102880, 5730488B01Rik, Gm22055, Aldh1b1, Igfbpl1, Foxe1, Tmeff1, Gm23746, Plppr1, ENSMUSG00000096476, Aldob, Ppp3r2, Grin3a, Toporsl, Or13c25, ENSMUSG00000083735, Fktn, Rps15a-ps8, ENSMUSG00000083985, Gm12469, Gm12477, ENSMUSG00000084710, ENSMUSG00000082111, Zfp462, ENSMUSG00000084404,
Gm12520, Gm12530, Or2k2, Shoc1, Rpsa-ps11, Mup8, Mup-ps4, Mup1, ENSMUSG00000086253, Mup10, Mup12, ENSMUSG00000094948, Mup19, ENSMUSG00000081053, ENSMUSG00000096713, Kif12, Tex48, Gm24234, ENSMUSG00000081941, Trim32, Gm25480, Gm11220, Gm11225, Gm11227, ENSMUSG00000082432,
Gm5287, Gm25653, Gm25769, Gm24170, 2310002L09Rik, Gm11760, Gm11260, ENSMUSG00000099273, Gm5860, Gm11264, Gm12417, Saxo1, ENSMUSG00000085108, Slc24a2, Gm13284, Ifna5, Gm12608, ENSMUSG00000098669, ENSMUSG00000083377, Hook1, 9530080O11Rik, Cyp2j15-ps, ENSMUSG00000094456, ENSMUSG00000076294, Kank4os,
Angptl3, Gm12705, Gm25124, Gm12793, Gm12798, Dnai4, Gm12726, ENSMUSG00000082768, Gm12730, Pcsk9, Gm12745, Dio1, Dmrtb1, ENSMUSG00000085549, Lrp8, Lrp8os3, ENSMUSG00000028612, Mir6397, ENSMUSG00000083957, Gm17354, Mir761, Agbl4, Bend5, Skint3, Gm12830,
Cyp4a12b, Gm29434, Tmem275, Ccdc17, C530005A16Rik, Gm12994, ENSMUSG00000088845, ENSMUSG00000070834, Gm26330, ENSMUSG00000087807, Gm17114, B4galt2, Gm12841, Artn, Ptprf, Or13p9-ps1, ENSMUSG00000081474, Or10ak11, Or10ak9, ENSMUSG00000085203, Rimkla, Gm12957, LOC139428847, Foxo6os, Gm8439,
Kcnq4, Rims3, Smap2, ENSMUSG00000083109, ENSMUSG00000080929, Mfsd2a, ENSMUSG00000086443, Hpcal4, Nt5c1a, Heyl, Gm25788, Pou3f1, ENSMUSG00000098760, Fhl3, Rpl28-ps3, Ago1, Gm24161, Gm25604, Gm12941, Gm25600, Csmd2, Tlr12, Ak2, Dcdc2b, Ccdc28b,
1700003M07Rik, Adgrb2, Serinc2, Fabp3, ENSMUSG00000073752, Nkain1, Mecr, Trnp1, Zdhhc18, Gm13061, Sh3bgrl3, Zpld2, ENSMUSG00000083001, Srrm1, Gm12991, Gm15979, Grhl3, Tcea3, Htr1d, ENSMUSG00000089199, 1700013G24Rik, Sh2d5, Kif17, AB041806, Fam43b,
Rnf186, Htr6, ENSMUSG00000110296, Gm16287, ENSMUSG00000092909, Iffo2, Gm21969, Padi3, 4930515B02Rik, Padi2, Mfap2, Gm13047, ENSMUSG00000097620, Fam131c, Hspb7, Cela2a, Ctrc, Gm13062, Eef2-ps2, Pdpn, Lrrc38, Aadacl4fm1, Gm13126, ENSMUSG00000082195, ENSMUSG00000093919,
Gm13140, ENSMUSG00000082779, ENSMUSG00000081627, Zfp988, Zfp982, Gm15951, ENSMUSG00000094320, ENSMUSG00000078494, Gm23303, Srm, ENSMUSG00000086606, ENSMUSG00000086740, Ctnnbip1, Gm24381, Gm13070, Gm53001, Tnfrsf25, ENSMUSG00000098385, Gpr153, Chd5, Nphp4, Gm833, Trp73, Megf6, ENSMUSG00000081276,
Prdm16, Cfap74, Tnfrsf4, Mir200b, ENSMUSG00000096042, Wdr46-ps, ENSMUSG00000104656, ENSMUSG00000093159, Fam237b, Adam22, Crot, ENSMUSG00000099209, Gm37153, Elapor2, Gm15734, Gm4751, Gm6650, ENSMUSG00000089244, Gm43519, ENSMUSG00000085352, Gm9758, Gm21190, Gm21083, ENSMUSG00000105300, Speer4d,
Speer4c2, Gnat3, Gm17889, Gsap, Pmpcb, ENSMUSG00000086697, Gm55896, Gm5575, ENSMUSG00000086729, Atg9b, Slc4a2, Tmub1, ENSMUSG00000105858, Gbx1, Chpf2, 1700022A21Rik, Wdr86, Prkag2os1, ENSMUSG00000088842, Kmt2c, Gm22656, 4930584F24Rik, Gm43776, Gm4865, En2,
Mnx1, ENSMUSG00000088150, Mir1960, Adgrf3, Otof, Cimip2c, ENSMUSG00000087258, ENSMUSG00000107201, Tcf23, Ucn, Mrpl33, ENSMUSG00000088514, ENSMUSG00000107220, Plb1, Gm15615, Nkx1-1, Mir7024, Gm22847, Gm42867, 4930478P22Rik, E130018O15Rik, Hmx1, H2af-ps1, Gm25767, Ppp2r2c,
Evc, Evc2, Msx1, Gm43762, Gm42858, Gm43456, Hs3st1, Nkx3-2, Gm7854, ENSMUSG00000087290, Gm42462, Fgfbp1, Gm42716, Gm43505, ENSMUSG00000105224, 4930431F12Rik, Clrn2, Gm42536, Gm42461, Gm42616, C130083M11Rik, Ccdc149, Gm10441, Gm3283, Gm18901,
Gm42478, Klb, Gm43289, Gm42727, Gm24399, Pds5a, Gm42646, Nsun7, Gm43790, Gm43343, ENSMUSG00000106706, ENSMUSG00000082420, ENSMUSG00000085363, Gm43499, Slc10a4, Zar1-ps, Sgcb, Gm43799, Spata18, ENSMUSG00000106900, ENSMUSG00000106704, Gm28865, Cracd, ENSMUSG00000103529, Gm34648,
ENSMUSG00000107232, Ugt2b5, Gm21049, Gm43638, Sult1e1, Cxcl15, Areg, Odaph, ENSMUSG00000060183, Mir6415, Gm6450, Sowahb, Gm43681, Fras1, Naa11, ENSMUSG00000097516, ENSMUSG00000045238, Vamp9, ENSMUSG00000089062, ENSMUSG00000089491, ENSMUSG00000088742, Hpse, Nkx6-1, ENSMUSG00000088474, Gm25721,
ENSMUSG00000097877, Gm42793, Gm43855, Gm26519, ENSMUSG00000085771, Hfm1, Gm8145, Ephx4, Gm42902, Pcgf3, Gm43365, Vmn2r-ps21, Crlf2, ENSMUSG00000072762, Zfp932, ENSMUSG00000097863, Plcxd1, ENSMUSG00000081865, Pus1, Gm15988, Gm43119, Gm42489, E130006D01Rik, Gm26953, Gm43759,
Myo18b, Crybb2, ENSMUSG00000106191, Gm43353, Mir7229, Aym1, Wscd2, Mir7028, Gm9936, Gm13827, Rpl37rt, Unc119b, Msi1, Gm43231, Rab35, 1110006O24Rik, C330018A13Rik, Gm13838, Rfc5, ENSMUSG00000086075, Gm42550, Tesc, Gm42545, Gm43785, Gm43051,
Gm43782, 4930413E15Rik, Gm16064, Tbx5, Rbm19, Gm43068, Oas3, Gm43069, Oas1f, Oas1g, Hectd4, Gm42917, Gm43420, Gm15546, Hvcn1, Morn3, Hpd, Lrrc43, Gm15751, Gm49027, Abcb9, Gm40330, Tmem132d, Fzd10os, Fzd10,
Gm42986, Ndufa12-ps, Gm42467, Gm42591, Gm42991, Gm42989, Mir3965, Eln, ENSMUSG00000107318, 9030607J07Rik, Gm43372, Fzd9, Fkbp6, Mir7033, ENSMUSG00000094372, Gm43091, Gm16061, Srrm3, ENSMUSG00000092402, Muc3a, Mir6418, Gm36266, ENSMUSG00000106478, Gm43493, ENSMUSG00000084469,
Gal3st4, ENSMUSG00000092916, Elfn1, Mir7038, Gm42805, Chst12, Grifin, Card11, ENSMUSG00000097947, Slc29a4, Rbakdn, 4930448H16Rik, Grid2ip, Gm42503, Ocm, Tmem130, Gm23995, Zkscan14, Gm42636, Cyp3a16, Gm42863, Gm43626, Cyp3a44, 1700001J03Rik, Wasf3,
Gm3404, Pdx1, Plut, Flt3, Gm26597, D5Ertd605e, Gm43460, Flt1, Gm43155, Gm15411, ENSMUSG00000024437, Gm43332, Gm43150, Gm52977, Gm23641, Gm43807, Kl, Vmn2r-ps25, Vmn2r-ps26, Rfc3, Gm43129, Mir489, Mir653, Gm37883, Dlx6,
ENSMUSG00000107844, A430035B10Rik, Nxph1, ENSMUSG00000065030, Vwde, 1700016P04Rik, Wnt2, Kcnd2, Wnt16, Ptprz1, Gm8950, ENSMUSG00000088885, Cadps2, Gpr37, Gcc1, Fscn3, Gm37940, LOC118567373, Gm17172, Cpa4, Cpa5, Cep41, Gm13852, Gm14540, Bpgm,
Slc13a4, Fam180a, Ptn, ENSMUSG00000080242, Clec2l, Gm26008, Dennd2a, Wee2, Tas2r108, Gm37878, ENSMUSG00000102622, Trbv12-1, Trbv13-3, Trbv14, Trbj2-1, Trbj2-2, Trbj2-3, Trbj2-4, Trbj2-5, Trbj2-7, Trbj2-6, Trbv31, Ephb6, Sva, Tmem139,
Tcaf2, ENSMUSG00000107986, Or13m2, Cntnap2, Gm44282, ENSMUSG00000094557, ENSMUSG00000092928, Rarres2, AI854703, ENSMUSG00000108117, Gimap4, Aoc1, Gm43980, Stk31, Gm5305, Gm44219, Mir6371, ENSMUSG00000108145, ENSMUSG00000098749, ENSMUSG00000085696, Gm29430, Hoxa6, Hoxa13, ENSMUSG00000098484, Jazf1,
Crhr2, Aqp1, Vmn1r8, Vmn1r21, Gm25726, Nap1l5, ENSMUSG00000107755, ENSMUSG00000108098, Grid2, ENSMUSG00000108242, ENSMUSG00000088832, Gm31520, Gm44261, ENSMUSG00000047905, Il12rb2, Igkv4-62, Igkv4-50, Igkv5-48, Gm43586, Gm8848, Smyd1, Krcc1, Mir8112, Gm44130, Gm44172,
Gm26628, 9130221F21Rik, ENSMUSG00000108344, Sftpb, Gm38114, Gm37736, Gm18402, Jkampl, Gm44235, Gm44202, Gm44145, 2310069B03Rik, Sema4f, 1700003E16Rik, Wdr54, Mir6374, ENSMUSG00000088031, Cd207, ENSMUSG00000098591, ENSMUSG00000098848, Ankrd53, 1700124L16Rik, Gm23014, Gm33024, Gm15475,
Cyp26b1, Gm44012, ENSMUSG00000081669, Gm43959, Egr4, Alms1, Gm43588, Alms1-ps1, Nat8, Nat8b-ps, Add2, Tgfa, Gm44941, Gm44415, Gkn3, Cfap92, Gm43937, Podxl2, Gm44204, Gm44207, Vmn1r41, Vmn1r-ps26, Vmn1r43, Vmn1r42, Chst13,
ENSMUSG00000108181, ENSMUSG00000093052, Rpl21-ps12, Gm25185, Gm44278, Gm14573, Gm45216, ENSMUSG00000108784, Trh, Gm44220, Gm25094, Gm7812, Gm43997, 4930511E03Rik, ENSMUSG00000065017, ENSMUSG00000107514, Gm20705, Gpr27, ENSMUSG00000084319, Gm44107, Gm44171, Gm44439, ENSMUSG00000107458, Lmcd1, Gm44193,
Oxtr, Cpne9, Gm44232, Ghrl, Gm44033, Gm15083, Eif4a3l2, Gm44154, ENSMUSG00000108038, Rasgef1a, Slc25a18, ENSMUSG00000093409, Bid, Gm10420, ENSMUSG00000083713, Clec4n, 1700027F06Rik, Gm50463, Gm23547, Mir200c, Eno2, Lrrc23, Chd4, Iffo1, Gm24175,
Gm44259, 4930417O13Rik, ENSMUSG00000101162, Vwf, ENSMUSG00000102771, Dyrk4, 9330179D12Rik, ENSMUSG00000106755, ENSMUSG00000076327, Tspan9, 9330102E08Rik, Gm44371, Tex52, Gm44596, Klrb1a, ENSMUSG00000037827, Clec2f, ENSMUSG00000098268, Cd69, Clec9a, Gm43914, Clec7a, Gm44251, Klra13-ps, Gm44133,
Gm44448, Gm44017, ENSMUSG00000108276, ENSMUSG00000088409, Gm44131, ENSMUSG00000089558, ENSMUSG00000080921, Gm30524, Pde3a, ENSMUSG00000100707, Slco1a7, Gm20400, Slco1a5, Abcc9, Cmas, ENSMUSG00000087277, Tuba3b, ENSMUSG00000085414, Bmal2, 1700034J05Rik, Gm44085, ENSMUSG00000086019, Gm21814, Gm20553, Gm5340,
Prkcg, Mir935, Lair1, ENSMUSG00000108761, Eps8l1, Tnnt1, Gm44877, Brsk1, Cox6b2, Il11, Shisa7, Gm16306, Smim17, Gm16307, Or2bd2, Peg3, Usp29, ENSMUSG00000098657, Zfp772, ENSMUSG00000092447, Gm9689, ENSMUSG00000109594, Vmn1r87, Gm4879, Obox4-ps1,
Ehd2, C5ar1, Gm44589, Gm5586, Slc1a5, Gm45032, Gm9521, Gm19126, Nova2, Mir3100, ENSMUSG00000097266, Apoc1, Gm44651, Rpl7a-ps8, Vmn1r180, Gm44796, ENSMUSG00000088354, Mir7047, ENSMUSG00000108503, ENSMUSG00000108579, Gm45225, Gm20479, Gm52980, Gm26891, Zfp850,
Selenov, Dll3, Pak4, Acp7, Lgals4, Gm26604, Ryr1, Spred3, Ppp1r14a, ENSMUSG00000065385, Gm44872, Gm50483, Igflr1, Upk1a, Sbsn, ENSMUSG00000097750, Lgi4, Gm5329, Gm28184, Gm12766, Gm12781, Gm12756, Cep89, Faap24, Pdcd5,
Tshz3, Gm44806, ENSMUSG00000101410, ENSMUSG00000102017, 4933402C06Rik, Gm28307, ENSMUSG00000092031, AI987944, Gm17102, Gm6871, Gm2381, Rpl18a-ps4, Zfp936, Siglecg, Cldnd2, Vsig10l, Klk11, Klk1b9, Gm44756, Gm45135, Gm36864, ENSMUSG00000088439, Gm18905, Clec11a, Spib,
Pold1, ENSMUSG00000109227, ENSMUSG00000109198, Rcn3, Gm45669, Snord32a, ENSMUSG00000065628, Snord35a, Snord34, Mir5121, Gm45713, Flt3l, Slc6a16, Gm23585, Rpl14-ps1, Lin7b, ENSMUSG00000084519, Tulp2, Gm45808, Fgf21, ENSMUSG00000110357, Mamstr, Sack1e, Grwd1, ENSMUSG00000110020,
Gm45674, Ush1c, Saa3, Saa4, LOC102637012, Ptpn5, Mrgpra9, Gm44913, Dbx1, ENSMUSG00000088722, Siglech, Cyfip1, Nipa1, Gm44936, Gm44937, Gm44559, Magel2, Gm44718, Gm45052, Gm32633, Tars3, Gm45213, ENSMUSG00000108846, Adamts17, Gm45101,
ENSMUSG00000109342, Ttc23, ENSMUSG00000086628, Gm38584, Gm44690, ENSMUSG00000101559, ENSMUSG00000109028, Gm36011, 6030442E23Rik, Gm5335, Gm44725, Gm28746, Gm44645, Gm44738, Gm26176, Gm45005, Gm7580, 0610006L08Rik, Sv2b, Gm26729, ENSMUSG00000108460, Rlbp1, Mir9-3, Gm37608, ENSMUSG00000108616,
Plin1, ENSMUSG00000108506, Mesp1, ENSMUSG00000108757, Gm15880, Nmb, Alpk3, Ap3b2, ENSMUSG00000109194, Gm32850, Gm45056, Gm44916, ENSMUSG00000108861, Gm44723, Gm10610, Tmc3, ENSMUSG00000094780, Gm45178, ENSMUSG00000054061, Gm8309, Rps11-ps5, Gm16053, Gm45186, Omp, Gucy2d,
Lrrc32, ENSMUSG00000109149, ENSMUSG00000091496, Gm26705, Serpinh1, Tpbgl, Or2at4, ENSMUSG00000053360, Gm7067, Gm44571, Gm37716, Dnajb13, ENSMUSG00000082210, Plekhb1, Folr2, Art5, Gm45399, Or55b3, Trim21, ENSMUSG00000109756, Or52s1b, Trim34a, Trim12c, Or56b1, Or52n4,
Or52n20, Or52e8b, Gm45885, Dchs1, Or2ag2b, ENSMUSG00000109861, Or2d4, Or10a5, Syt9, Tub, Stk33, 1700095J03Rik, BC051019, Scube2, Gm45515, Gm9064, ENSMUSG00000109749, ENSMUSG00000085049, Gm45355, Gm15500, Gm45017, Gm45025, Gm32676, Gm45084, Gm39079,
ENSMUSG00000109404, Abca14, Abca15, Hs3st2, ENSMUSG00000108351, Ubfd1, Ears2, Dctn5, Palb2, Gm44745, Gm14389, Hs3st4, Gm27040, 3100003L05Rik, Gm21957, Il21r, Coro1a, Gdpd3, Doc2a, Sez6l2, Asphd1, Mvp, Zg16, Zfp771, Gm45110,
Tmem265, Gm44759, ENSMUSG00000108479, Pycard, Slc5a2, ENSMUSG00000108614, ENSMUSG00000108713, Gm44647, ENSMUSG00000109225, ENSMUSG00000050189, Mir7061, Gm52996, Gm44546, Gm10584, ENSMUSG00000109137, Gm15718, Tex36, Gm45671, Mmp21, Gm45532, Gm45339, ENSMUSG00000109598, Clrn3, 5830432E09Rik, Gm5904,
Gm45499, Gm45278, Gm45397, Dpysl4, Nkx6-2, Msx3, Prap1, ENSMUSG00000109875, Or12j5, Cyp2e1, Syce1, Scgb1c1, C330022C24Rik, Cox8b, Gm5905, Irf7, Sct, Gm25725, Cend1, Muc5b, Brsk2, Krtap5-22, Krtap5-5, ENSMUSG00000109936, H19,
Mir675, ENSMUSG00000098816, ENSMUSG00000099143, Ins2, Tspan32, Trpm5, Kcnq1, Cars1, ENSMUSG00000086828, Tnfrsf23, ENSMUSG00000076944, ENSMUSG00000085745, ENSMUSG00000103394, Gm44929, Fgf3, Fgf4, Saxo5, Retn, Clec4g, Rprl3, Gm7389, ENSMUSG00000087876, Gm44869, Gpi-ps, ENSMUSG00000109056,
Gm45076, ENSMUSG00000109432, 9530052E02Rik, ENSMUSG00000031510, Gm18991, Gm45560, ENSMUSG00000092656, Gm15348, Gas6, ENSMUSG00000110278, ENSMUSG00000068631, Gm5907, Myom2, Gm45677, Gm45493, ENSMUSG00000095766, ENSMUSG00000110574, Gm20797, Nek5, Tpte, Gm15346, Mir486, Mir3107, Adam5, ENSMUSG00000088736,
Plekha2, ENSMUSG00000110110, Pomk, Gm45413, Gm45250, ENSMUSG00000109961, ENSMUSG00000110351, Gm45371, ENSMUSG00000083588, ENSMUSG00000088162, LOC139432820, ENSMUSG00000110178, ENSMUSG00000109880, B930018H19Rik, ENSMUSG00000110367, Gm26150, ENSMUSG00000109932, Sgcz, Msr1, Mtmr7, Pdgfrl, Gm45576, ENSMUSG00000064508, 1700061N14Rik, Cldn22,
Tenm3, ENSMUSG00000052825, Spata4, ENSMUSG00000089708, Glra3, Gm16179, ENSMUSG00000109818, Gm45448, Gm39185, Gm25275, Gm45739, Gm19170, 1700125H03Rik, Lpl, Gm45780, ENSMUSG00000110434, Gmip, Lpar2, Pbx4, Cilp2, Hapln4, Crlf1, Isyna1, Lrrc25, Gm3336,
Use1, Plvap, Ccdc194, Tmem221, Nxnl1, Insl3, ENSMUSG00000110569, Fcho1, Cib3, Sin3b, F2rl3, ENSMUSG00000074235, ENSMUSG00000109583, Gm45326, Gm45434, Gm9725, Gm45538, Rnf150, Gm17999, Ptger1, Nanos3, Gm45608, Dand5, Klf1, Gm45316,
ENSMUSG00000090043, ENSMUSG00000106513, Gm5118, Cbln1, Gm2694, Gm27016, Snx20, Tox3, Gm19935, Gm22428, Mmp2, ENSMUSG00000109669, Slc6a2, Ces1f, Mt4, Mt3, Gm45804, Gm31224, Gm32122, Gm45258, Cdh11, Bean1, Gm45750, Terb1, Cdh16,
Rrad, Gm33023, Gm52979, Gm8798, Gm24629, Nol3, Plekhg4, Edc4, Nrn1l, Mir7074, Has3, Sntb2, Gm45900, D030068K23Rik, ENSMUSG00000110528, Calb2, Gm53030, Fa2h, Ldhd, Chst5, Tmem231, Adamts18, ENSMUSG00000089723, Gm16118, Gm45733,
Cdyl2, Pkd1l2, Cdh13, Adad2, Kcng4, Gm37609, Gm45833, Gm20406, ENSMUSG00000110631, Zfp469, Mvd, ENSMUSG00000065915, Mir7079, Mir7080, ENSMUSG00000088233, ENSMUSG00000094270, 2310022B05Rik, Gm45856, Map3k21, Slc35f3, ENSMUSG00000075864, Gm32856, Gm17535, Gria4, Mmp1b,
Mmp3, ENSMUSG00000078117, Gm18160, 1700019J19Rik, Gm47564, ENSMUSG00000111097, Gm47318, ENSMUSG00000111198, ENSMUSG00000111085, Gm18997, 1700012B09Rik, Gpr83, Hephl1, Gm22579, Gm16568, Gm5119, ENSMUSG00000111870, Olfm2, Gm53025, Angptl6, Mir7081, Mir1900, ENSMUSG00000097439, S1pr5, Gm48303,
Cdkn2d, Dnm2, Rgl3, Zfp599, Gm39307, Gm16165, Bmper, Tbx20, Gm48272, Glb1l2, Gm1110, Jam3, Igsf9b, Opcml, Gm47716, Gm31013, Adamts8, Barx2, ENSMUSG00000111166, Gm22060, ENSMUSG00000111059, ENSMUSG00000103259, Slc37a2, Gm48081, Gm47963,
Panx3, Or8a1b, ENSMUSG00000111708, Or8g36, Or10d1b, ENSMUSG00000111504, ENSMUSG00000110992, ENSMUSG00000096263, 1700063D05Rik, ENSMUSG00000086360, ENSMUSG00000111167, Rpl26-ps6, ENSMUSG00000110808, A030010E16Rik, Gm23326, ENSMUSG00000111283, C1qtnf5, Mcam, ENSMUSG00000097617, Drc12, Nherf4, Abcg4, ENSMUSG00000060467, Foxr1, Gm47230,
Gm47231, Gm47232, Gm30671, Scn4b, Tmprss4, Mir7086, Il10ra, Gm47964, Mir7087, ENSMUSG00000074373, ENSMUSG00000110864, Gm47160, Gm47198, Nxpe4, Drd2, Ankk1, Gm47957, ENSMUSG00000032048, Mir130c, 4930550C14Rik, ENSMUSG00000087801, Skic8, Crabp1, Chrna5, Chrna3,
Isl2, Gm17226, ENSMUSG00000097111, Gm47178, Lingo1, Gm47237, Cplx3, Lman1l, Ccdc33, Stra6, Tbc1d21, 1700072B07Rik, 4930461G14Rik, Hcn4, Gm33180, Hexa, Celf6, Gramd2a, Gm22099, ENSMUSG00000111033, Gm47241, Paqr5, Anp32a, Skor1, Gm22455,
ENSMUSG00000095868, Gm48855, Rasl12, Slc51b, Gm22657, Gm23428, Ca12, BC050972, Rab8b, C2cd4a, Foxb1, Gcnt3, ENSMUSG00000111043, Fam81a, ENSMUSG00000094366, Gm32511, Gm37663, Gm19353, Pygo1, Rab27a, Gm27211, ENSMUSG00000095631, Gm16551, Gm20649, ENSMUSG00000111348,
Hmgcll1, Gm26903, Gm27158, Klhl31, Gm47795, ENSMUSG00000111335, Gcm1, ENSMUSG00000110919, Gsta13, Gsta2, Ooep, Ddx43, ENSMUSG00000090724, Cgas, Gm26377, Gm46138, Gm47499, ENSMUSG00000110856, ENSMUSG00000111336, ENSMUSG00000111492, Gm35262, Gm10635, Gm46146, Gm37307, Gm29164,
Gm26146, Gm22830, Snap91, Ripply2, Ankrd34c, ENSMUSG00000102406, ENSMUSG00000110827, Paqr9, ENSMUSG00000099049, ENSMUSG00000101376, Clstn2, Foxl2, Foxl2os, Gm1123, Faiml, Esyt3, ENSMUSG00000111258, Gm28267, ENSMUSG00000101287, Gm28979, Gm37260, ENSMUSG00000099491, Gm5627, Srprb, ENSMUSG00000085168,
Bfsp2, ENSMUSG00000100346, Cpne4, Mrpl3, Rpl29, Gpr62, Iqcf4, Gm28111, Grm2, Gm37612, Cacna2d2, Zmynd10, Gm9917, Gm38150, Sema3b, Rbm5, Mst1r, 4921523L03Rik, Amigo3, Apeh, Bsn, Gm37247, P4htm, Gm37714, ENSMUSG00000103785,
Ccdc51, Tma7, Gm7628, Gm4644, Mir6236, Pth1r, Myl3, Prss42, Prss43, Prss46, Trank1, Stac, 4930545L08Rik, 2900079G21Rik, ENSMUSG00000097821, Gm7780, Dync1li1, Cmtm8, Gm48007, ENSMUSG00000080848, Tgfbr2, ENSMUSG00000097240, ENSMUSG00000103968, Gm18935, Gm49427,
Gm26448, Snora62, ENSMUSG00000111498, Gm39456, Gm47064, Gm34425, 1700020M21Rik, Mir7090, Hhatl, Gm47113, Pomgnt2, ENSMUSG00000111873, Gm47128, Gm47131, Gm35501, Zkscan7, Clec3b, Slc6a20b, Cxcr6, Ccr3, ENSMUSG00000110834, Gm14333, Mir501, 2010204K13Rik, Prickle3,
Gm14703, Magix, Wdr45, Gm45208, Ccdc120, Mir1198, Slc35a2, Rpl22-ps1, Gm6787, ENSMUSG00000081959, Lancl3, Gm14863, Cybb, Rpgr, Med14, Gm14634, AA414768, Gpr34, ENSMUSG00000093217, Gm9435, Ndp, ENSMUSG00000082757, Slc9a7, ENSMUSG00000082855, Araf,
Mir5617, Slc6a14, ENSMUSG00000088701, Gm25624, Rpl7-ps9, Sowahd, Akap14, Tmem255a, Mcts1, Thoc2, Sh2d1a, Xpnpep2, Slc25a14, Rbmx2, Hs6st2, ENSMUSG00000086704, AW822252, ENSMUSG00000077309, Hmgb3, Ccnq-ps1, Bcap31, Abcd1, Arhgap4, Atp6ap1, Pwwp4d,
Dkc1, Mpp1, Vbp1, Rab39b, Gm25421, Tmem47, Gm14764, Arx, Pcyt1b, Pdk3, ENSMUSG00000081796, Rpl13-ps5, Amer1, Gm9051, ENSMUSG00000099037, ENSMUSG00000073051, Nhsl2, Cited1, Hdac8, ENSMUSG00000098262, Mir421, Mir374b, Mir374c, Nexmif, Zdhhc15,
Pbdc1, Gm14834, Gpr174, ENSMUSG00000093916, Brwd3, 5730416F02Rik, Zfp711, Gm5863, Cstf2, Gm15154, ENSMUSG00000102207, ENSMUSG00000081292, Bhlhb9, 4930513O06Rik, Serpina7, Pwwp3b, ENSMUSG00000086441, ENSMUSG00000083710, Col4a5, Tmem164, Trpc5os, ENSMUSG00000083908, ENSMUSG00000084061, Kantr, Klf8,
Ptchd1, Gm15156, Sms, Gm15202, ENSMUSG00000065943, ENSMUSG00000059461, ENSMUSG00000080394, Gm23786, Gm16459, Zrsr2, Bmx, Fancb, Mospd2, Prps2, ENSMUSG00000089132, Frmpd4, Gm28587, ENSMUSG00000101666, Uty

Transcription factor: Nr3c1 (nuclear receptor subfamily 3, group C, member 1)
